Organism: Homo sapiens
Source: miEAA, GO Annotations indirect mature

microRNAs (6):
hsa-miR-124-3p hsa-miR-335-5p hsa-miR-4286 hsa-miR-4290 hsa-miR-4714-3p hsa-miR-6782-3p

microRNA set: positive regulation of syncytium formation by plasma membrane fusion (GO:0060143)
